Organism: Sus scrofa
Source: Gene Ontology annotations
Aspect: biological process
Evidence codes: IEA electronic annotation

Genes annotated directly (2):
- DACT1 (dishevelled binding antagonist of beta catenin 1): involved in, IEA
- SOX9 (SRY-box transcription factor 9): involved in, IEA

GO term: negative regulation of beta-catenin-TCF complex assembly
Any process that stops, prevents or reduces the frequency, rate or extent of beta-catenin-TCF complex assembly.
Identifier: GO:1904864
Synonyms: down regulation of beta-catenin-TCF complex assembly; down regulation of beta-catenin-TCF complex formation; down-regulation of beta-catenin-TCF complex assembly; down-regulation of beta-catenin-TCF complex formation; downregulation of beta-catenin-TCF complex assembly; downregulation of beta-catenin-TCF complex formation
Parent terms: is a negative regulation of protein-containing complex assembly; is a regulation of beta-catenin-TCF complex assembly
Regulates: negatively regulates beta-catenin-TCF complex assembly
